microRNA set: ubiquitin-protein transferase activator activity (GO:0097027)
Species: Mus musculus
Database: miEAA, GO Annotations indirect mature

microRNAs (30):
- mmu-miR-182-5p
- mmu-miR-26a-5p
- mmu-miR-362-3p
- mmu-miR-34b-5p
- mmu-miR-466h-5p
- mmu-miR-466l-5p
- mmu-miR-466d-5p
- mmu-miR-136-5p
- mmu-miR-324-3p
- mmu-miR-466i-5p
- mmu-miR-200b-3p
- mmu-miR-223-3p
- mmu-miR-1199-5p
- mmu-miR-466m-5p
- mmu-miR-466j
- mmu-miR-466i-3p
- mmu-miR-329-3p
- mmu-miR-466k
- mmu-miR-669m-5p
- mmu-miR-25-3p
- mmu-miR-466m-3p
- mmu-miR-3074-5p
- mmu-miR-466n-5p
- mmu-miR-7b-5p
- mmu-miR-466f-3p
- mmu-miR-27a-3p
- mmu-miR-466o-3p
- mmu-miR-200c-3p
- mmu-miR-691
- mmu-miR-1964-5p
